Organism: Homo sapiens
Source: Rat Genome Database disease ontology annotations
Evidence codes: IAGP association of genotype and phenotype

Genes annotated directly (1):
- PRKN (parkin RBR E3 ubiquitin protein ligase): IAGP from ClinVar PMID:12629236

Disease: Parkinson's Disease 12
Identifier: DOID:9002064
Synonyms: PARK12; Parkinson's Disease, X-Linked; Parkinson Disease 12; Parkinson Disease, X-Linked
Parent terms: is a X-linked monogenic disease; is a Parkinson's disease
